# Joint Instability

Organism: Rattus norvegicus
Source: Rat Genome Database disease ontology annotations
Evidence codes: ISO sequence orthology

Lack of stability of a joint or joint prosthesis.

Genes annotated directly (270):
- Aars1: ISO from ClinVar PMID:25741868
- Abca4: ISO from ClinVar PMID:10413692
- Abcb4 (ATP binding cassette subfamily B member 4): ISO from ClinVar PMID:17726488
- Abcc9: ISO from ClinVar PMID:22608503
- Acadm: ISO from ClinVar PMID:11346377
- Actl6a (actin-like 6A): ISO from ClinVar PMID:25741868
- Adamts2: ISO from ClinVar PMID:28492532
- Aldh18a1: ISO from ClinVar PMID:28492532
- Alx4: ISO from ClinVar PMID:19692347
- Ankrd11: ISO from ClinVar PMID:25741868
- Arhgef15 (Rho guanine nucleotide exchange factor 15): ISO from ClinVar PMID:28492532
- Arid1a: ISO from ClinVar PMID:28492532
- Arid1b: ISO from ClinVar PMID:10361086
- Ass1: ISO from ClinVar PMID:11941481
- Asxl1: ISO from ClinVar PMID:16412590
- Atp1a3: ISO from ClinVar PMID:25624492
- Atp7a: ISO from ClinVar PMID:28492532
- Atp7b (ATPase copper transporting beta): ISO from ClinVar PMID:18373411
- Atrx: ISO from ClinVar PMID:25741868
- Avpr2 (arginine vasopressin receptor 2): ISO from ClinVar PMID:15872203
- B4galt7: ISO from ClinVar PMID:28492532
- Bicd2: ISO from ClinVar PMID:28492532
- Bptf: ISO from ClinVar PMID:28942966
- Braf: ISO from ClinVar PMID:17704260
- Brat1: ISO from ClinVar PMID:22279524
- C1h19orf12: ISO from ClinVar PMID:25741868
- Cacna1a: ISO from ClinVar PMID:11439943
- Cacna1e: ISO from ClinVar PMID:30343943
- Cacna1g: ISO from ClinVar PMID:28492532
- Cant1 (calcium activated nucleotidase 1): ISO from ClinVar PMID:25741868
- Cars2: ISO from ClinVar PMID:28492532
- Cdk13: ISO from ClinVar PMID:25741868
- Cdk5rap2: ISO from ClinVar PMID:27391121
- Cemip2: ISO from ClinVar PMID:25741868
- Cep152: ISO from ClinVar PMID:18414213
- Cep41: ISO from ClinVar PMID:22246503
- Champ1: ISO from ClinVar PMID:25741868
- Chat: ISO from ClinVar PMID:28492532
- Chd7: ISO from ClinVar PMID:25741868
- Chit1: ISO from ClinVar PMID:25741868
- Chrnb2 (cholinergic receptor nicotinic beta 2 subunit): ISO from ClinVar PMID:26467025
- Chst14: ISO from CTD PMID:20842734
- Cltc (clathrin heavy chain): ISO from ClinVar PMID:25741868
- Cnksr2: ISO from ClinVar PMID:25741868
- Coasy: ISO from ClinVar PMID:25741868
- Cog4: ISO from ClinVar PMID:19494034
- Col11a1 (collagen type XI alpha 1 chain): ISO from ClinVar PMID:16199547
- Col11a2: ISO from ClinVar PMID:24033266
- Col12a1: ISO from ClinVar PMID:25741868
- Col1a1: ISO from ClinVar PMID:10739762
- Col1a2: ISO from ClinVar PMID:11288717
- Col2a1: ISO from ClinVar PMID:20179744
- Col3a1: ISO from ClinVar PMID:2049575; ISO from ClinVar PMID:25741868
- Col4a1: ISO from ClinVar PMID:25741868
- Col4a2: ISO from ClinVar PMID:25741868
- Col5a1: ISO from ClinVar PMID:22696272
- Col5a2: ISO from ClinVar PMID:17576681
- Col6a1: ISO from ClinVar PMID:20302629
- Col6a2: ISO from ClinVar PMID:17886299
- Col6a3: ISO from ClinVar PMID:15689448
- Col9a1: ISO from ClinVar PMID:25741868
- Col9a2: ISO from ClinVar PMID:28492532
- Col9a3 (collagen type IX alpha 3 chain): ISO from ClinVar PMID:25741868
- Comp: ISO from CTD PMID:9887340
- Crebbp: ISO from ClinVar PMID:16757948; ISO from ClinVar PMID:20684013
- Creld1: ISO from ClinVar PMID:25741868
- Cryba1 (crystallin, beta A1): ISO from ClinVar PMID:11006214
- Csnk2a1: ISO from ClinVar PMID:27048600
- Ctcf: ISO from ClinVar PMID:25741868
- Ctnnb1: ISO from ClinVar PMID:25741868
- Ctsk: ISO from ClinVar PMID:10074491
- Cyfip2: ISO from ClinVar PMID:21107423
- Cyp11b3: ISO from ClinVar PMID:12788848
- Dars2: ISO from ClinVar PMID:17384640
- Dchs1: ISO from ClinVar PMID:25741868
- Ddx3x: ISO from ClinVar PMID:25741868
- Deaf1: ISO from ClinVar PMID:28492532
- Dhcr7: ISO from ClinVar PMID:11241839
- Diaph1: ISO from ClinVar PMID:25741868
- Dlg4: ISO from ClinVar PMID:25741868
- Dnajb6: ISO from ClinVar PMID:17576681
- Dnmt3a: ISO from ClinVar PMID:25741868
- Dock8: ISO from ClinVar PMID:28492532
- Dot1l: ISO from ClinVar PMID:37827158
- Drp2: ISO from ClinVar PMID:25741868
- Dsp (desmoplakin): ISO from ClinVar PMID:25741868
- Dvl1: ISO from ClinVar PMID:25741868
- Dync1h1: ISO from ClinVar PMID:22368300
- Dync2i1: ISO from ClinVar PMID:25741868
- Ears2: ISO from ClinVar PMID:22492562
- Ebf3: ISO from ClinVar PMID:25741868
- Ecel1: ISO from ClinVar PMID:23236030
- Efemp1 (EGF-like fibulin extracellular matrix protein 1): ISO from ClinVar PMID:25741868
- Emc1 (ER membrane protein complex subunit 1): ISO from ClinVar PMID:25741868
- Ep300: ISO from ClinVar PMID:25741868
- Ext1: ISO from ClinVar PMID:25741868
- Ext2: ISO from ClinVar PMID:25741868
- Fas: ISO from ClinVar PMID:28492532
- Faslg: ISO from ClinVar PMID:28492532
- Fat1: ISO from ClinVar PMID:28492532
- Fat4: ISO from ClinVar PMID:25741868
- Fbn1: ISO from ClinVar PMID:10874320
- Fbn2 (fibrillin 2): ISO from ClinVar PMID:24033266
- Fgd1: ISO from ClinVar PMID:25741868
- Fkrp: ISO from ClinVar PMID:25741868
- Flna: ISO from ClinVar PMID:17576681
- Flnb: ISO from ClinVar PMID:16752402
- Frmd7 (FERM domain containing 7): ISO from ClinVar PMID:26268155
- Gaa: ISO from ClinVar PMID:11071489
- Gabrb2: ISO from ClinVar PMID:25741868
- Gabrg2 (gamma-aminobutyric acid type A receptor subunit gamma 2): ISO from ClinVar PMID:11326275
- Galns: ISO from ClinVar PMID:15235041
- Gbe1: ISO from ClinVar PMID:25741868
- Gfap: ISO from ClinVar PMID:11138011
- Gfer: ISO from ClinVar PMID:25741868
- Ggcx (gamma-glutamyl carboxylase): ISO from ClinVar PMID:18800149
- Ghr: ISO from ClinVar PMID:1999489
- Gjb2: ISO from ClinVar PMID:10204859
- Gnas: ISO from ClinVar PMID:25741868
- Gnb1: ISO from ClinVar PMID:25741868
- Gphn: ISO from ClinVar PMID:28492532
- Gria3: ISO from ClinVar PMID:29016847
- Grin2b: ISO from ClinVar PMID:25741868
- H1f4: ISO from ClinVar PMID:23945933
- Hars1: ISO from ClinVar PMID:25741868
- Hcfc1: ISO from ClinVar PMID:17576681
- Hexa: ISO from ClinVar PMID:12108829
- Hnf1a: ISO from ClinVar PMID:25741868
- Ift74 (intraflagellar transport 74): ISO from ClinVar PMID:25741868
- Ighmbp2: ISO from ClinVar PMID:25741868
- Ipo8 (importin 8): ISO from ClinVar PMID:25741868
- Irf2bpl: ISO from ClinVar PMID:25741868
- Kat6b: ISO from ClinVar PMID:25741868
- Kcnh2: ISO from ClinVar PMID:10973849
- Kcnq2: ISO from ClinVar PMID:25741868
- Kcnt1: ISO from ClinVar PMID:25741868
- Kcnv2: ISO from ClinVar PMID:28492532
- Kdm5b: ISO from ClinVar PMID:28492532
- Kif1b (kinesin family member 1B): ISO from ClinVar PMID:25741868
- Kmt2d: ISO from ClinVar PMID:20711175
- Kmt5b: ISO from ClinVar PMID:25741868
- Kras: ISO from ClinVar PMID:25741868
- Krt9: ISO from ClinVar PMID:22262370
- Lama1 (laminin subunit alpha 1): ISO from ClinVar PMID:25741868
- Lrp2: ISO from ClinVar PMID:24406863
- Ltbp2: ISO from ClinVar PMID:28492532
- Ltbp4: ISO from ClinVar PMID:25741868
- Magel2: ISO from ClinVar PMID:25473036
- Map2k1: ISO from ClinVar PMID:17366577
- Map2k2: ISO from ClinVar PMID:24033266
- Med12: ISO from ClinVar PMID:25741868
- Med13 (mediator complex subunit 13): ISO from ClinVar PMID:25741868
- Mefv: ISO from ClinVar PMID:10090880
- Mfap5: ISO from ClinVar PMID:28492532
- Mks1: ISO from ClinVar PMID:16415886
- Mpi: ISO from ClinVar PMID:28492532
- Mpo: ISO from ClinVar PMID:15108282
- Mrpl3: ISO from ClinVar PMID:28492532
- mt-Co1: ISO from ClinVar PMID:15647368
- Mtfmt: ISO from ClinVar PMID:21907147
- Mvk: ISO from ClinVar PMID:10369261
- Myh11: ISO from ClinVar PMID:25741868
- Myh6 (myosin heavy chain 6): ISO from ClinVar PMID:28492532
- Mylk: ISO from ClinVar PMID:25741868
- Myo18b: ISO from ClinVar PMID:25741868
- Naa10: ISO from ClinVar PMID:25741868
- Nadk2 (NAD kinase 2, mitochondrial): ISO from ClinVar PMID:28492532
- Nadsyn1: ISO from ClinVar PMID:25741868
- Nbas: ISO from ClinVar PMID:25741868
- Nexmif (neurite extension and migration factor): ISO from ClinVar PMID:28492532
- Nf1: ISO from ClinVar PMID:10678181
- Nfix: ISO from ClinVar PMID:17576681
- Nlrp3: ISO from ClinVar PMID:11687797
- Nono: ISO from ClinVar PMID:25741868
- Notch1: ISO from ClinVar PMID:25741868
- Nr2f1: ISO from ClinVar PMID:28492532
- Nsd1: ISO from ClinVar PMID:15452385
- Nthl1: ISO from ClinVar PMID:25741868
- Obsl1: ISO from ClinVar PMID:19481195
- Opa3: ISO from ClinVar PMID:25741868
- Pacs1 (phosphofurin acidic cluster sorting protein 1): ISO from ClinVar PMID:28492532
- Pak1: ISO from ClinVar PMID:25741868
- Pccb: ISO from ClinVar PMID:28492532
- Pcnt: ISO from ClinVar PMID:28492532
- Pdgfrb (platelet derived growth factor receptor beta): ISO from ClinVar PMID:28492532
- Phf6: ISO from ClinVar PMID:12415272
- Phip: ISO from ClinVar PMID:16199547
- Phka2: ISO from ClinVar PMID:10330341
- Pigo: ISO from ClinVar PMID:22683086
- Pigt: ISO from ClinVar PMID:24906948
- Pik3ca: ISO from ClinVar PMID:27631024
- Pik3r2: ISO from ClinVar PMID:28492532
- Pkd1: ISO from ClinVar PMID:25741868
- Pla2g6: ISO from ClinVar PMID:25741868
- Plekhg5: ISO from ClinVar PMID:28492532
- Plod1: ISO from ClinVar PMID:10874315
- Poglut1: ISO from ClinVar PMID:28492532
- Pold1: ISO from ClinVar PMID:25741868
- Polg: ISO from ClinVar PMID:28492532
- Polr3b: ISO from ClinVar PMID:22036171
- Pomt2: ISO from ClinVar PMID:28492532
- Ppm1d: ISO from ClinVar PMID:25741868
- Ppp5c: ISO from ClinVar PMID:35361529
- Ptch1: ISO from ClinVar PMID:25637381
- Pten: ISO from ClinVar PMID:20301661
- Ptpn11: ISO from ClinVar PMID:11704759
- Puf60: ISO from ClinVar PMID:25741868
- Pycr1: ISO from ClinVar PMID:25741868
- Pyroxd1: ISO from ClinVar PMID:25741868
- Raf1: ISO from ClinVar PMID:17603482
- Rere (arginine-glutamic acid dipeptide repeats): ISO from ClinVar PMID:28492532
- Rps6ka3 (ribosomal protein S6 kinase A3): ISO from ClinVar PMID:25741868
- Ryr2: ISO from ClinVar PMID:23861362
- Ryr3: ISO from ClinVar PMID:28492532
- Sacs: ISO from ClinVar PMID:19779133
- Samd9: ISO from ClinVar PMID:28492532
- Samd9l (sterile alpha motif domain containing 9 like): ISO from ClinVar PMID:25741868
- Scn11a: ISO from ClinVar PMID:28492532
- Scn2a (sodium voltage-gated channel alpha subunit 2): ISO from ClinVar PMID:25741868
- Scn3a: ISO from ClinVar PMID:25741868
- Scn4a: ISO from ClinVar PMID:1310898
- Selenon: ISO from ClinVar PMID:25741868
- Setbp1 (SET binding protein 1): ISO from ClinVar PMID:25741868
- Setd1b: ISO from ClinVar PMID:25741868
- Shank3 (SH3 and multiple ankyrin repeat domains 3): ISO from ClinVar PMID:25188300
- Ski (Ski proto-oncogene): ISO from ClinVar PMID:25741868
- Slc12a2: ISO from ClinVar PMID:25741868
- Slc18a2: ISO from ClinVar PMID:25741868
- Slc25a4: ISO from ClinVar PMID:25741868
- Slc2a1: ISO from ClinVar PMID:25741868
- Slc2a10: ISO from ClinVar PMID:16550171
- Slc6a1: ISO from ClinVar PMID:25865495
- Smad3 (SMAD family member 3): ISO from ClinVar PMID:25741868
- Snap25: ISO from ClinVar PMID:25741868
- Sos1: ISO from ClinVar PMID:25741868
- Sos2: ISO from ClinVar PMID:28492532
- Spop: ISO from ClinVar PMID:25741868
- Sptbn1: ISO from ClinVar PMID:25741868
- Srcap: ISO from ClinVar PMID:23621943
- Stk11 (serine/threonine kinase 11): ISO from ClinVar PMID:25741868
- Syt1: ISO from ClinVar PMID:25741868
- Syt2 (synaptotagmin 2): ISO from ClinVar PMID:25192047
- Tbk1: ISO from ClinVar PMID:25700176
- Tert: ISO from ClinVar PMID:28492532
- Tgfb2: ISO from ClinVar PMID:22772368
- Tgfb3: ISO from ClinVar PMID:25741868
- Tgfbi: ISO from ClinVar PMID:11923233
- Tgfbr1: ISO from ClinVar PMID:16596670
- Tgfbr2 (transforming growth factor, beta receptor 2): ISO from ClinVar PMID:21270064
- Th: ISO from ClinVar PMID:20056467
- Tlk2: ISO from ClinVar PMID:25741868
- Tnxb: ISO from ClinVar PMID:25741868
- Traf7: ISO from ClinVar PMID:25741868
- Trmt1: ISO from ClinVar PMID:25741868
- Trmu: ISO from ClinVar PMID:19732863
- Trps1: ISO from ClinVar PMID:11112658
- Trpv4: ISO from ClinVar PMID:15152081
- Tsc2: ISO from ClinVar PMID:25741868
- Tubgcp6: ISO from ClinVar PMID:28492532
- Vps13b: ISO from ClinVar PMID:15141358
- Vwf: ISO from ClinVar PMID:11686103
- Wdr19: ISO from ClinVar PMID:23683095
- Wdr44: ISO from ClinVar PMID:25741868
- Wdr45: ISO from ClinVar PMID:23176820
- Yars2: ISO from ClinVar PMID:25741868
- Ypel3: ISO from ClinVar PMID:25741868
- Zc4h2: ISO from ClinVar PMID:25741868
- Zfp469: ISO from CTD PMID:18452888; ISO from ClinVar PMID:25741868
- Zmynd11: ISO from ClinVar PMID:25217958
- Zswim6: ISO from ClinVar PMID:28492532

Genes annotated directly: ISO from ClinVar (59):
Smarcb1, Tbx1, Zbtb18, Stag1, Cask, Ago2, Arx, Setx, Hspb1, Ank2, Kat6a, mt-Atp6, Timm44, Rps23, Dhx29, Tsc1, Kdm1a, Macf1, Pappa2, Chd8, mt-Nd4, Dyrk1a, Ddhd1, Lrp5, Chmp2b,
Elp2, Ncor1, Mid1, B4galnt1, Ehmt1, Cacna1c, Znf865, Atp2b1, Son, Arhgef9, Scaf1, Mtor, Sms, Zfp711, Asxl3, Prkg1, Trrap, Eef2, Srpk3, Hnrnpu, Gjc2, Myh9, Emilin1, Topors, Kmt2e,
Myt1l, Usp9x, Ash1l, Wdr81, Bcor, Ezh2, Med13l, Dlg3, Tcf20

Further genes annotated to more specific terms (17):
- Xylt1 (xylosyltransferase 1)
- Ube3b (ubiquitin protein ligase E3B)
- Foxc1 (forkhead box C1)
- B3galt6 (Beta-1,3-galactosyltransferase 6)
- Efemp2 (EGF-like fibulin extracellular matrix protein 2)
- Mus81 (MUS81 structure-specific endonuclease subunit)
- Utp20 (UTP20 small subunit processome component)
- Bcl10 (BCL10, immune signaling adaptor)
- Kif22 (kinesin family member 22)
- Csgalnact1 (chondroitin sulfate N-acetylgalactosaminyltransferase 1)
- Prdm5 (PR/SET domain 5)
- Gzf1 (GDNF-inducible zinc finger protein 1)
- Rnu5b1 (RNA, U5B small nuclear 1)
- Exoc6b (exocyst complex component 6B)
- Bpnt2 (3'(2'), 5'-bisphosphate nucleotidase 2)
- Pitx2 (paired-like homeodomain 2)
- Smarca2 (SWI/SNF related BAF chromatin remodeling complex subunit ATPase 2)

Identifier: DOID:9005077
Synonyms: joint hypermobilities; Joint Hypermobility; Joint Instabilities; Joint Laxities; joint laxity
Parent terms: is a arthropathy
Child terms with annotated genes: arterial tortuosity syndrome (5); Van Maldergem syndrome (3); Ohdo syndrome, SBBYS variant (3); Desbuquois dysplasia (2); joint laxity, short stature, and myopia (1); neurodevelopmental disorder with seizures and joint laxity (1); spondyloepimetaphyseal dysplasia with joint laxity (3); chondrodysplasia with joint dislocations gPAPP type (1); De Hauwere syndrome (2); Familial Joint Laxity (1); Brittle Cornea Syndrome (2)
